Organism: Homo sapiens
Source: DisGeNET, all sources
Class: Disease or Syndrome

Score 0.3 or more (1):
- HMGCL (3-hydroxy-3-methylglutaryl-CoA lyase)

Score below 0.1, mostly text-mined (5):
APOB, CETP, LDLR, OTC, LINC01672

Disease: HMG CoA lyase deficiency
UMLS: C0268601
